catalytic complex
Homo sapiens, miEAA, miRPathDB GO Cellular component mature

microRNAs (87):
hsa-miR-21-5p, hsa-miR-7111-5p, hsa-miR-484, hsa-miR-548as-3p, hsa-miR-548at-3p, hsa-miR-340-5p, hsa-miR-100-5p, hsa-miR-615-3p, hsa-miR-15b-5p, hsa-miR-548e-5p, hsa-miR-6838-5p, hsa-miR-19b-3p, hsa-miR-3179, hsa-miR-1296-5p, hsa-miR-4709-3p, hsa-miR-3153, hsa-miR-92a-1-5p, hsa-miR-16-5p, hsa-miR-324-3p, hsa-miR-15a-5p, hsa-let-7a-5p, hsa-miR-155-5p, hsa-miR-206, hsa-miR-744-5p, hsa-miR-4318,
hsa-miR-7-5p, hsa-miR-548aa, hsa-miR-22-3p, hsa-miR-1275, hsa-miR-101-3p, hsa-miR-193b-3p, hsa-miR-4525, hsa-miR-222-3p, hsa-miR-6739-5p, hsa-miR-221-3p, hsa-miR-183-5p, hsa-miR-331-3p, hsa-miR-99a-5p, hsa-miR-424-5p, hsa-miR-195-5p, hsa-miR-4665-5p, hsa-miR-30a-5p, hsa-miR-423-3p, hsa-miR-4694-3p, hsa-miR-218-5p, hsa-miR-4723-5p, hsa-miR-186-5p, hsa-miR-325, hsa-miR-320e, hsa-miR-6505-5p,
hsa-miR-450a-5p, hsa-miR-107, hsa-miR-2052, hsa-miR-524-5p, hsa-miR-548t-3p, hsa-miR-149-5p, hsa-miR-324-5p, hsa-miR-6878-5p, hsa-miR-30c-5p, hsa-miR-219a-2-3p, hsa-miR-19a-3p, hsa-miR-92a-3p, hsa-miR-628-3p, hsa-miR-675-5p, hsa-miR-16-1-3p, hsa-miR-19b-1-5p, hsa-let-7c-5p, hsa-let-7b-5p, hsa-let-7e-5p, hsa-miR-103a-3p, hsa-miR-497-5p, hsa-miR-503-5p, hsa-miR-6870-5p, hsa-miR-877-3p, hsa-miR-323a-3p,
hsa-miR-4668-5p, hsa-miR-5010-5p, hsa-miR-548ay-3p, hsa-miR-1229-3p, hsa-miR-26a-5p, hsa-miR-548ap-3p, hsa-miR-3154, hsa-miR-5189-3p, hsa-miR-326, hsa-miR-1-3p, hsa-miR-6733-5p, hsa-miR-196a-5p
